Mebhydrolin H1-Antihistamine Action
Mus musculus, SMPDB, Enrichment Map gene sets

Identifier: SMP0061052
Note: members projected from human orthologs

Genes (8):
Gnaq, Gnb1, Gng2, Hrh1, Itpr1, Nfkb1, Plcb1, Prkcb
